Tobacco Use Disorder
Homo sapiens, Harmonizome dataset HuGE Navigator Gene-Phenotype Associations

Set type: phenotype
Association: gene-phenotype associations by automated GWAS curation
Measurement: genetic association by text-mining

Genes (2166):
A4GNT, AADAC, AAK1, AAMDC, ABAT, ABCA1, ABCA12, ABCA13, ABCA4, ABCA6, ABCB1, ABCB11, ABCB8, ABCC12, ABCC3, ABCC4, ABCC8, ABCD3, ABCG8, ABHD10, ABLIM2, ABR, ABTB2, ABTB3, ACACA,
ACACB, ACAD10, ACAN, ACAP1, ACBD6, ACE, ACE2, ACER2, ACER3, ACOT11, ACOT12, ACOT2, ACOX2, ACP1, ACP3, ACSBG1, ACSL5, ACSL6, ACSM3, ACSS1, ACSS3, ACTN2, ACTR3B, ACVR1, ACVR1B,
ACVR1C, ACVR2A, ACVR2B, ACVRL1, ACYP2, ADA2, ADAM12, ADAM17, ADAM18, ADAM22, ADAM23, ADAM32, ADAMTS12, ADAMTS13, ADAMTS14, ADAMTS16, ADAMTS18, ADAMTS6, ADAMTS9, ADAMTSL1, ADAP2, ADAR, ADARB1, ADARB2, ADCY10,
ADCY2, ADCY7, ADCY8, ADD2, ADD3, ADGRB3, ADGRD1, ADGRD2, ADGRF5, ADGRG6, ADGRL3, ADGRV1, ADH1A, ADH1B, ADH1C, ADH4, ADH5, ADH6, ADH7, ADI1, ADIPOQ, ADIPOR2, ADK, ADORA3, ADPGK,
ADRA1A, ADRA1B, ADRA2A, ADRA2B, ADRA2C, ADRB2, ADTRP, AFDN, AFF1, AFF2, AFF3, AFF4, AFG1L, AGBL1, AGBL3, AGBL4, AGL, AGMAT, AGPAT3, AGPAT4, AGPAT5, AGPS, AGT, AHI1, AHSG,
AICDA, AIG1, AIRE, AK4, AK5, AK7, AK8, AK9, AKAP13, AKAP7, AKAP9, AKNAD1, AKR1C2, AKR1C3, AKR1D1, AKT1, ALDH18A1, ALDH1A1, ALDH1A2, ALDH1B1, ALDH1L2, ALDH2, ALDH3A1, ALDH3A2, ALDH5A1,
ALDH6A1, ALDH9A1, ALG1, ALG8, ALK, ALMS1, ALOX5AP, ALPL, ALS2, AMDHD1, AMH, AMHR2, AMPD3, AMPH, AMZ2, ANAPC1, ANGPT2, ANK1, ANK2, ANK3, ANKDD1B, ANKFN1, ANKH, ANKIB1, ANKK1,
ANKMY1, ANKRD12, ANKRD17, ANKRD22, ANKRD44, ANKS1A, ANKS1B, ANO2, ANO3, ANO6, ANO9, ANOS1, ANPEP, ANXA2, ANXA4, AOAH, AOPEP, AOX1, AP1G1, AP1S3, AP3B1, AP3D1, AP3S1, APAF1, APBA1,
APBA2, APBB1, APBB1IP, APCDD1, APCDD1L, APH1A, APLP2, APOB, APOE, APOL3, APP, AQP2, AQP9, AQR, AR, ARB2A, AREL1, ARFGAP3, ARFGEF1, ARHGAP10, ARHGAP15, ARHGAP17, ARHGAP20, ARHGAP22, ARHGAP24,
ARHGAP26, ARHGAP42, ARHGEF10, ARHGEF10L, ARHGEF11, ARHGEF12, ARHGEF28, ARHGEF3, ARHGEF38, ARID1B, ARID3A, ARID3B, ARID4B, ARL15, ARMC1, ARMC10, ARMC3, ARMC9, ARMH4, ARPP21, ARRB1, ARRB2, ARSB, ARSG, ART3,
ARVCF, ASAH1, ASB16, ASB5, ASCC3, ASIC2, ASPHD2, ASTN1, ASTN2, ASXL3, ATAD1, ATAD5, ATE1, ATE1OSP, ATF2, ATF5, ATG10, ATG2A, ATG5, ATG7, ATG9A, ATP10A, ATP10D, ATP11A, ATP12A,
ATP2B2, ATP2B4, ATP2C2, ATP5IF1, ATP6V0A4, ATP6V1B2, ATP6V1C1, ATP6V1C2, ATP6V1G2, ATP8A1, ATP8A2, ATP8B4, ATP9A, ATPAF1, ATPSCKMT, ATRN, ATRNL1, ATXN1, ATXN10, ATXN7L2, AURKA, AUTS2, AVEN, AVPR1A, AXDND1,
AXIN1, B3GLCT, B3GNT5, B4GALNT2, B4GALNT3, B4GALT1, BABAM2, BACH2, BANF2, BANK1, BANP, BARD1, BAZ1A, BBOX1, BBS4, BBS9, BCAS1, BCAT1, BCHE, BCKDHB, BCL11A, BCL2L13, BCL2L14, BCL6, BCL9,
BCR, BDNF, BDP1, BICC1, BICD1, BICDL1, BICRA, BID, BIK, BIN2, BLNK, BMP10, BMP15, BMP2, BMP3, BMP4, BMP5, BMP6, BMP7, BMP8B, BMPR1A, BMPR1B, BMPR2, BNC2, BOD1L1,
BOLA3, BORCS8, BORCS8-MEF2B, BRAF, BRCA1, BRD1, BRD9, BRDT, BRINP1, BRINP3, BRWD1, BTAF1, BTBD10, BTBD16, BTBD9, BTRC, BUB3, BZW2, C10orf53, C11orf97, C12orf42, C12orf56, C16orf46, C19orf53, C1DP3,
C1GALT1, C1orf105, C1QB, C1RL, C22orf31, C2orf76, C3, C4BPB, C4orf36, C4orf50, C7orf57, C8A, C8orf76, C8orf88, CA10, CA14, CA6, CAAP1, CAB39L, CABCOCO1, CABIN1, CABYR, CACHD1, CACNA1A, CACNA1B,
CACNA1C, CACNA1D, CACNA1E, CACNA1S, CACNA2D1, CACNA2D3, CACNA2D4, CACNB2, CAD, CADM1, CADM2, CADPS, CADPS2, CALCRL, CALD1, CALM2, CALN1, CAMK1D, CAMK2A, CAMK2B, CAMK2D, CAMK4, CAMKK2, CAMKMT, CAMTA1,
CAPN13, CAPN2, CAPN9, CAPZB, CARD8, CARMIL1, CARS2, CARTPT, CASP5, CASP7, CASP9, CAST, CAT, CATSPER2, CATSPERD, CATSPERE, CBL, CBLL1, CBR3, CBS, CCBE1, CCDC102B, CCDC13, CCDC146, CCDC148,
CCDC149, CCDC15, CCDC171, CCDC172, CCDC174, CCDC178, CCDC184, CCDC198, CCDC25, CCDC27, CCDC33, CCDC38, CCDC39, CCDC57, CCDC6, CCDC66, CCDC7, CCDC73, CCDC85A, CCDC88A, CCDC91, CCHCR1, CCK, CCKAR, CCKBR,
CCL14, CCL15, CCL5, CCM2, CCNT2, CCR3, CCR6, CCSER1, CCSER2, CD109, CD163, CD163L1, CD180, CD200, CD226, CD244, CD2AP, CD300LB, CD33, CD34, CD40LG, CD5L, CD8B, CDC123, CDC14A,
CDC25A, CDC34, CDC42BPB, CDC45, CDCA2, CDCA5, CDH10, CDH11, CDH12, CDH13, CDH18, CDH2, CDH20, CDH23, CDH26, CDH4, CDH7, CDH8, CDIP1, CDK12, CDK14, CDK19, CDK5, CDK5R1, CDKAL1,
CDKL1, CDKL3, CDON, CDR2, CDS2, CDYL2, CEACAM20, CEACAM3, CECR2, CELA1, CELF2, CELF4, CELSR1, CEMIP, CENPO, CENPP, CEP112, CEP128, CEP15, CEP170, CEP192, CEP295, CEP350, CEP43, CEP70,
CEP85L, CEP95, CEPT1, CERKL, CERS6, CES2, CES5A, CFAP20DC, CFAP210, CFAP221, CFAP299, CFAP418, CFAP53, CFAP61, CFAP69, CFAP77, CFAP90, CFAP92, CFAP95, CFAP96, CFI, CGA, CGB5, CHAT, CHCHD3,
CHCHD6, CHD1, CHD2, CHD6, CHD9, CHFR, CHI3L2, CHID1, CHL1, CHN1, CHN2, CHRM1, CHRM2, CHRM3, CHRM4, CHRM5, CHRNA1, CHRNA10, CHRNA2, CHRNA3, CHRNA4, CHRNA5, CHRNA6, CHRNA7, CHRNA9,
CHRNB1, CHRNB2, CHRNB3, CHRNB4, CHRND, CHRNE, CHRNG, CHST11, CHST8, CIB4, CIITA, CIMAP2, CIT, CITED4, CKS1B, CLASP2, CLCN1, CLCN6, CLDN1, CLDN10, CLDN14, CLEC16A, CLEC19A, CLGN, CLHC1,
CLIC4, CLIC5, CLINT1, CLIP2, CLMP, CLNK, CLNS1A, CLOCK, CLPTM1L, CLRN3, CLSTN2, CLTCL1, CLUL1, CLVS1, CMC2, CMIP, CMKLR1, CMPK2, CMSS1, CMTM8, CNBD1, CNDP1, CNGB3, CNIH3, CNKSR3,
CNN3, CNNM1, CNNM2, CNOT2, CNOT4, CNOT6L, CNR1, CNRIP1, CNTFR, CNTLN, CNTN1, CNTN3, CNTN5, CNTN6, CNTNAP2, CNTNAP4, CNTNAP5, CNTRL, COBL, COBLL1, COL14A1, COL17A1, COL19A1, COL1A1, COL21A1,
COL22A1, COL23A1, COL24A1, COL25A1, COL27A1, COL28A1, COL4A1, COL4A4, COL5A2, COL6A3, COL6A5, COL8A1, COL9A1, COLEC12, COLGALT2, COMMD1, COMMD7, COMMD8, COMT, CORO2B, CORO7, COX18, COXFA4P2, CPA2, CPA6,
CPB1, CPB2, CPE, CPEB3, CPED1, CPLX2, CPNE4, CPNE5, CPPED1, CPQ, CPS1, CPSF4L, CPVL, CPXM2, CPZ, CR1, CRACDL, CRACR2A, CRCP, CREB1, CREB3L2, CREB5, CRH, CRHBP, CRHR1,
CRHR2, CRIM1, CRMP1, CROT, CRPPA, CRTAC1, CRTC3, CRY1, CRY2, CRYBG1, CRYBG3, CSDE1, CSF1R, CSGALNACT1, CSMD1, CSMD2, CSMD3, CSNK1E, CSNK2A2, CSPG4, CSRP1, CST5, CSTF1, CSTPP1, CTBP2,
CTDSPL, CTIF, CTNNA2, CTNNA3, CTNNBL1, CTNND2, CTTNBP2, CUBN, CUL1, CUX1, CWC22, CWC27, CWF19L2, CXADR, CXCL14, CYB5R1, CYP11A1, CYP17A1, CYP19A1, CYP1A1, CYP1A2, CYP1B1, CYP2A13, CYP2A6, CYP2B6,
CYP2C8, CYP2D6, CYP2E1, CYP2J2, CYP3A4, CYP4B1, CYP4F11, CYP4V2, CYTH4, CYTIP, DAAM1, DAB1, DAB2, DACH1, DACT2, DAD1, DAP, DAPK1, DBH, DBI, DBX2, DCAF5, DCAKD, DCBLD1, DCBLD2,
DCC, DCHS1, DCLK1, DCLK3, DDAH1, DDC, DDI2, DDR2, DDX39B, DDX6, DECR1, DEFB114, DELEC1, DENND2A, DENND3, DEPDC1, DEPTOR, DERA, DGAT2, DGKB, DGKD, DGKG, DGKH, DGKI, DHDDS,
DHRS3, DHX30, DHX35, DIAPH2, DIDO1, DIO2, DIP2B, DIP2C, DIPK1C, DIRAS2, DIS3L2, DISC1, DISP1, DKK2, DKK3, DLC1, DLEC1, DLG1, DLG2, DLG4, DLG5, DLGAP1, DLGAP2, DLST, DMRT1,
DNA2, DNAAF9, DNAH11, DNAH12, DNAH3, DNAH7, DNAH9, DNAI1, DNAI2, DNAI7, DNAJC8, DNAJC9, DNAL1, DNALI1, DNASE1L3, DNHD1, DNM1, DNM1L, DNM3, DOC2B, DOCK1, DOCK2, DOCK3, DOCK4, DOCK7,
DOCK8, DOCK9, DOK5, DOK6, DOP1B, DOT1L, DPH2, DPH6, DPH7, DPP10, DPP6, DPPA2, DPYD, DPYSL2, DPYSL3, DRAM2, DRC3, DRC8, DRD1, DRD2, DRD3, DRD4, DRD5, DROSHA, DSC3,
DSCAM, DSCAML1, DST, DTD1, DTNA, DTWD2, DUSP10, DUSP16, DYM, DYNC2H1, DYNLL1, DYNLRB2, DYSF, EAF2, EBF1, EBF2, ECPAS, ECT2, ECT2L, EDIL3, EDRF1, EEF2, EEF2K, EEFSEC, EEPD1,
EFCAB12, EFCAB3, EFEMP1, EFHB, EFHC1, EFNA5, EFTUD2, EGF, EGLN2, EGLN3, EHMT1, EIF2AK3, EIF2B2, EIF2B3, EIF2B4, EIF2B5, EIF3M, EIF4E, EIF4E2, EIF4G3, ELAPOR1, ELF1, ELK3, ELL2, ELMO1,
ELMOD1, ELOVL2, ELOVL5, ELOVL7, EMC10, EMCN, EME1, EMILIN2, EML1, EML6, EMSY, ENAH, ENDOU, ENOX1, ENPEP, ENPP2, ENPP3, ENSAP3, ENTPD1, ENTREP2, EPB41L2, EPB41L3, EPB41L4A, EPB41L4B, EPC2,
EPDR1, EPHA5, EPHA6, EPHA7, EPHB1, EPHX1, EPHX2, EPN2, EPRS1, EQTN, ERAP1, ERBB4, ERBIN, ERC1, ERC2, ERCC2, ERCC6, ERG, ERGIC1, ERI1, ERICH3, ERICH6B, ERLIN1, ERN1, ERN2,
ERO1A, ERO1B, ESCO2, ESM1, ESR1, ESR2, ESRRB, ESRRG, ETNK1, ETS2, ETV6, ETV7, EVA1A, EVA1C, EVC, EVL, EXD1, EXO1, EXOC2, EXOC6, EXT2, EYA2, EYA4, EYS, EZH2,
EZR, F13A1, F2, F5, FA2H, FAAH, FADS2, FAF1, FAM107B, FAM110B, FAM114A1, FAM120A, FAM120A2P, FAM120B, FAM124A, FAM131B, FAM135A, FAM13A, FAM151A, FAM162B, FAM163A, FAM167A, FAM171A1, FAM184A, FAM193A,
FAM194C, FAM201B, FAM204A, FAM219A, FAM227B, FAM234A, FAM234B, FAM241B, FAM24B, FAM3B, FAM3C, FAM47E, FAM81B, FANCC, FANCD2, FANK1, FAP, FAR2, FARP1, FARS2, FARSB, FAS, FASLG, FAT3, FAT4,
FBLN1, FBLN5, FBN1, FBXL13, FBXL17, FBXL22, FBXL7, FBXO10, FBXO11, FBXO3, FBXO33, FBXO36, FCAMR, FCGR3A, FCGR3B, FCHSD1, FCHSD2, FCRL1, FCRL4, FDX1, FECH, FER1L6, FEV, FEZ2, FGD4,
FGF12, FGF14, FGF20, FGF23, FGFR1, FGFR1OP2, FGFR2, FGGY, FGL1, FHAD1, FHIP1A, FHIT, FHOD3, FILIP1L, FIRRM, FKBP5, FLACC1, FLI1, FLJ42220, FLNB, FLT3, FMN1, FMN2, FMNL2, FMO1,
FMO3, FMO5, FMR1, FNBP1, FNBP1L, FNDC1, FNDC3B, FNIP2, FOCAD, FOLH1, FOLR1, FOS, FOSL1, FOSL2, FOXJ3, FOXL2, FOXN2, FOXN3, FOXO3, FOXP1, FREM1, FRMD3, FRMD4A, FRMD4B, FRMPD1,
FRMPD2, FRRS1, FRY, FSHB, FSHR, FSIP1, FSIP2, FST, FSTL4, FSTL5, FTO, FUBP3, FUT8, FUT9, FYB1, FYCO1, GABARAP, GABBR1, GABBR2, GABPB2, GABRA2, GABRA3, GABRA4, GABRA6, GABRB1,
GABRB2, GABRB3, GABRD, GABRE, GABRG1, GABRG2, GABRG3, GABRQ, GAD1, GAD2, GAL, GALNS, GALNT10, GALNT13, GALNT14, GALNT16, GALNT18, GALNT2, GALNT6, GALNTL6, GALR1, GALT, GAN, GAP43, GAREM1,
GARNL3, GARRE1, GAS7, GASK1A, GBE1, GBF1, GBP4, GCCD3, GCFC2, GDA, GDAP2, GDF1, GDF10, GDF11, GDF2, GDF3, GDF6, GDF7, GDF9, GEMIN2P2, GEN1, GFOD1, GFRA1, GGT7, GH1,
GHR, GHRH, GHRHR, GHRL, GIGYF2, GIMAP8, GIN1, GJA9, GKN1, GKN3P, GLB1, GLB1L3, GLCE, GLE1, GLI2, GLIS1, GLIS3, GLO1, GLP2R, GLRA1, GLRA2, GLRB, GLRX5, GLT1D1, GLT8D2,
GLYATL3, GM2A, GMDS, GNA12, GNA13, GNA14, GNAI3, GNAL, GNAO1, GNB3, GNG2, GNG7, GNPTAB, GNRH1, GNRH2, GNRHR, GOLGA1, GOLGA2P8, GOLGA3, GOLM1, GOLPH3, GOLPH3L, GON4L, GOSR2, GP5,
GP6, GPA33, GPATCH1, GPATCH2, GPATCH2L, GPC5, GPC6, GPD1L, GPHN, GPM6A, GPNMB, GPR149, GPR155, GPR158, GPR176, GPR26, GPR39, GPX4, GRAMD2B, GRAMD4, GRAP2, GRB14, GRB2, GREM2, GRHL2,
GRIA1, GRID1, GRID2, GRIK1, GRIK2, GRIK3, GRIK4, GRIN1, GRIN2A, GRIN2B, GRIN2C, GRIN3A, GRIP1, GRIP2, GRK3, GRK7, GRM1, GRM3, GRM5, GRM6, GRM7, GRM8, GSDME, GSG1, GSK3B,
GSN, GSR, GSTM1, GSTM3, GSTO2, GSTP1, GSTT1, GTF2A1L, GTPBP8, GUCY1A2, GYS2, H2AC4, H3C2, HACD2, HAS2, HAUS6, HBE1, HCRT, HDAC1, HDAC9, HDC, HEATR5B, HEBP1, HECTD4, HECW2,
HEG1, HELQ, HEMK2, HEPHL1, HERC2, HERC3, HERC4, HFM1, HHAT, HHIP, HHIPL2, HINT1, HIP1R, HIPK2, HIVEP1, HIVEP3, HK1, HKDC1, HLA-DOB, HLA-G, HMBOX1, HMCN2, HMGA1, HMGCLL1, HMGN2P8,
HMGXB4, HMOX1, HNF1B, HNF4A, HNMT, HOMER1, HOOK1, HOXA9, HP1BP3, HPCAL4, HPF1, HPSE2, HRK, HS2ST1, HS3ST2, HS3ST4, HS6ST1, HS6ST3, HSD17B1, HSD17B2, HSD17B3, HSD17B4, HSD3B1, HSD3B2, HSF2,
HSF2BP, HTR1A, HTR1B, HTR2A, HTR2B, HTR2C, HTR3A, HTR3B, HTR5A, HTRA1, HTRA3, HTT, HUNK, HYAL4, HYDIN, HYKK, HYLS1, IARS1, ICA1, ICA1L, IDE, IFI16, IFNG, IFT172, IFT88,
IGDCC3, IGF1, IGF1R, IGF2, IGF2BP3, IGF2R, IGFALS, IGFBP1, IGFBP2, IGFBP3, IGFBP4, IGFBP5, IGFBP6, IGFN1, IGSF21, IGSF5, IL17A, IL18R1, IL19, IL1RAP, IL1RN, IL23R, IL26, IL2RB, IL31RA,
IL33, IL36RN, IL6, IL6R, IL7R, ILDR1, ILDR2, IMMP2L, IMPG1, ING5, INHA, INHBA, INHBB, INHBC, INHBE, INO80, INPP4B, INPP5D, INS, INSC, INSR, INSRR, INSYN2B, INTS7, INTS8,
IPCEF1, IPO11, IPO13, IQCH, IQCN, IQGAP2, IRAG1, IRAG2, IRAK2, IRF2, ISCA1P1, ITFG1, ITGA11, ITGA4, ITGA5, ITGA9, ITGAE, ITGAV, ITGB3, ITGB3BP, ITGB8, ITIH5, ITPK1, ITPKB, ITPKC,
ITPR1, ITPR2, ITPR3, ITPRID1, ITPRIP, IVNS1ABP, JAK1, JAK2, JAKMIP1, JAKMIP2, JAML, JAZF1, JAZF1-AS1, JHY, JKAMP, JMJD1C, JPH1, JPH2, JPH3, JRK, JUN, KALRN, KANK1, KAT2B, KAT6B,
KAZN, KBTBD12, KCNA6, KCNAB1, KCNB1, KCNB2, KCND2, KCND3, KCNG4, KCNH1, KCNH5, KCNH7, KCNIP4, KCNJ1, KCNJ16, KCNJ6, KCNK13, KCNK18, KCNK2, KCNK9, KCNMA1, KCNN3, KCNQ1, KCNQ3, KCNQ5,
KCNU1, KCTD1, KCTD10, KCTD16, KCTD20, KCTD21-AS1, KDM2B, KDM3B, KDM4B, KDM4C, KIAA0513, KIAA0825, KIAA1217, KIAA1549, KIAA1755, KIAA1958, KIF13A, KIF13B, KIF17, KIF19, KIF1B, KIF26B, KIF2A, KIF5C, KIF6,
KIRREL3, KISS1, KISS1R, KL, KLF1, KLF12, KLF3, KLHDC7A, KLHL1, KLHL14, KLHL2, KLHL29, KLHL2P1, KLHL38, KLRA1P, KLRC1, KLRC2, KLRG1, KNG1, KNTC1, KPNA3, KRAS, KREMEN1, KRIT1, KRT18P55,
KRT25, KRT74, KRTAP17-1, KRTAP4-5, KSR1, KSR2, KTN1, KY, KYAT3, KYNU, L3HYPDH, L3MBTL4, LAMA1, LAMA2, LAP3, LAPTM4B, LARGE1, LARP4B, LASP1, LATS2, LBP, LCE1C, LCK, LCOR, LCORL,
LDAH, LDB2, LDLR, LDLRAD3, LDLRAD4, LEAP2, LEFTY1, LEFTY2, LEP, LEPR, LEPROTL1, LEUTX, LGALS2, LGSN, LHB, LHCGR, LHFPL2, LHFPL3, LHFPL4, LHPP, LHX6, LIF, LIG3, LIMCH1, LIMK2,
LIN52, LIN54, LIN7A, LIN9, LINC00856, LINC00922, LINC00942, LINC01098, LINC01235, LINC01387, LINC01588, LINC02027, LINC02145, LINGO2, LINS1, LIPA, LIPE, LMAN1L, LMBR1, LMCD1, LMCD1-AS1, LMF1, LMO1, LMO7, LMX1A,
LNX1, LOC100128088, LOC100128317, LOC100128682, LOC100128714, LOC100128895, LOC100129203, LOC100130798, LOC100131635, LOC100133315, LOC100286906, LOC100287160, LOC100287877, LOC100287944, LOC100288336, LOC100288798, LOC100289058, LOC100289455, LOC284395, LOC388210, LOC400682, LOC644070, LOC646377, LOC646730, LOC647020,
LOC650293, LOX, LOXHD1, LOXL1, LOXL1-AS1, LPA, LPCAT2, LPIN2, LPP, LRBA, LRFN2, LRFN5, LRGUK, LRIG1, LRIG3, LRIT2, LRMDA, LRP1B, LRP2, LRRC2, LRRC20, LRRC34, LRRC39, LRRC4C, LRRC55,
LRRC7, LRRC74A, LRRC75A, LRRC8B, LRRC8C, LRRFIP1, LRRFIP2, LRRIQ1, LRRK2, LRRN2, LRRN3, LRRTM4, LSAMP, LSM1, LSS, LTBP1, LTF, LTN1, LUZP2, LVRN, LYN, LYNX1, LYPD1, LYPD6, LYPD6B,
LYSMD4, LYZL1, M1AP, MACF1, MACROD2, MACROH2A1, MAD1L1, MAEL, MAGI1, MAGI2, MAGI3, MAGOHB, MALRD1, MAMDC2, MAML2, MAML3, MAN1A1, MAN1A2, MAN1C1, MAN2A1, MAN2B2, MANEA, MAOA, MAOB, MAP2,
MAP3K13, MAP3K4, MAP3K5, MAP3K7, MAP3K8, MAP3K9, MAP4K3, MAP6, MAP9, MAPK1, MAPK14, MAPK3, MAPK9, MAPKAP1, MAPRE2, MARCHF1, MARCHF11, MARCHF8, MARK1, MAST4, MAU2, MB21D2, MBNL2, MC2R, MC3R,
MC4R, MCC, MCCC1, MCCD1, MCF2L, MCF2L2, MCHR1, MCM10, MCOLN2, MCPH1, MCTP1, MCTP2, MDFIC, MDGA1, MDGA2, MDH1B, MDH2, MDM4, ME3, MECOM, MED12L, MED13, MED13L, MEF2A, MEGF10,
MEI1, MEIOB, MEIS1, MEIS2, MEOX2, MEP1B, MERTK, METAP1, METAP1D, METTL25, MEX3C, MFHAS1, MFSD6, MFSD6L, MGAT4C, MGAT5B, MGMT, MGRN1, MGST2, MGST3, MIA3, MICAL2, MICAL3, MICU2, MIMS2,
MINDY4B, MIPOL1, MIR99AHG, MITF, MKLN1, MKNK1, MKRN1, MLIP, MLLT1, MLLT3, MMD2, MMP20, MNAT1, MND1, MOB2, MOB3B, MOG, MORC1, MORF4L1, MOV10L1, MPDZ, MPHOSPH6, MPP4, MPP7, MPPED1,
MPPED2, MPZL1, MRGPRX4, MROH1, MROH2A, MROH2B, MROH7, MROH8, MRPL1, MRPL10, MRPL19, MRPL22, MRPL46, MRPS18C, MRPS23, MRRF, MRTO4, MS4A4E, MS4A7, MSANTD4, MSH2, MSH3, MSI2, MSR1, MSRA,
MSTN, MTARC2, MTCH1, MTERF1, MTMR12, MTMR14, MTMR7, MTOR, MTPAP, MTSS1, MTURN, MTUS1, MTUS2, MTX2, MUC2, MVB12B, MYBPC1, MYBPC3, MYCBP, MYH10, MYH13, MYH7, MYLK4, MYO10, MYO16,
MYO18A, MYO18B, MYO1A, MYO1E, MYO3B, MYO5A, MYO5B, MYO5C, MYO6, MYOCD, MYOF, MYOM1, MYPN, MYRIP, MYT1L, NAA25, NAALAD2, NAALADL2, NAB1, NACC2, NADK, NALCN, NALF1, NARF, NARS2,
NAT2, NAV2, NAV3, NAXD, NBAS, NBN, NBR1, NCALD, NCAM1, NCAM1-AS1, NCAM2, NCAPD3, NCK2, NCKAP5, NCOA1, NCOA2, NCOA6, NCS1, NDNF, NDRG1, NDRG4, NDST3, NDST4, NDUFA5, NDUFA8,
NDUFAF2, NDUFAF5, NDUFS8, NECAB2, NEDD4L, NEDD9, NEGR1, NEK10, NEK11, NEK2, NEK3, NEK4, NEK6, NELFA, NELL1, NELL2, NEUROD4, NEXN, NF1, NF2, NFASC, NFATC2, NFE2L3, NFIA, NFIC,
NFIL3, NFKB1, NFKB2, NFKBIA, NFKBIL1, NFRKB, NGEF, NGF, NIN, NKAIN2, NKAIN3, NKX2-1, NLGN1, NLK, NLN, NLRP1, NLRP14, NLRP5, NLRP8, NME7, NME8, NMNAT1, NMNAT2, NMT1, NMT2,
NMU, NOD2, NODAL, NOG, NOL4, NOL8, NOM1, NOS1, NOS1AP, NOS3, NOSTRIN, NOTCH2, NOX4, NPAS3, NPFFR1, NPHP4, NPHS2, NPR3, NPSR1, NPTXR, NPY, NPY1R, NPY2R, NPY4R, NPY5R,
NQO1, NQO2, NR0B2, NR1I2, NR2C1, NR2C2, NR3C1, NR3C2, NR4A1, NR4A2, NR4A3, NR5A2, NR6A1, NRAP, NRAS, NRCAM, NRG1, NRG3, NRIP1, NRSN1, NRXN1, NRXN3, NSL1, NSMCE2, NSUN2,
NSUN6, NTF3, NTM, NTNG1, NTRK2, NTRK3, NTSR1, NTSR2, NUCKS1, NUDCD3, NUDT12, NUGGC, NUMA1, NUP210, NUP214, NUP42, NUP50, NWD1, NWD2, NXPE4, NXPH1, NYAP2, OASL, OBSCN, OCA2,
ODF1, ODF2, OGG1, OGN, OLA1, OLFM1, OLFM3, OLFML2B, OLR1, OPCML, OPRD1, OPRK1, OPRL1, OPRM1, OPTN, OR10G4, OR11A1, OR1E1, OR2L13, OR3A3, OR4D1, OR4K5, OR51G1, OR5W2, OR8I2,
OSBP2, OSBPL10, OSBPL1A, OSBPL3, OSBPL7, OSBPL8, OSCP1, OTOA, OTOGL, OTULIN, PATJ, PGCKA1, PLPPR4, PLPPR5, POFUT3, QTMAN, RELCH, RESF1, RETREG1, RUBCN, SACK1B, SAMTOR, SHTN1, SMIM29, SPATA31F1,
SPMIP2, SPMIP7, STPG4, STUM, STYXL2, TAFA2, TAFA4, TAFA5, TASOR, TENT5A, TEX44, TMEM94, VPS35L, WASHC5, ZC3H11D, ZSWIM9
